PD226962
Homo sapiens, Probes & Drugs

Targets (7):
- MEN1 (menin 1): biochemical pActivity 4.95
- RORC (RAR related orphan receptor C): biochemical pActivity 4.85
- KMT2A (lysine methyltransferase 2A): biochemical pActivity 4.95
- CYP2C19 (cytochrome P450 family 2 subfamily C member 19): biochemical pActivity 6.15
- CYP3A4 (cytochrome P450 family 3 subfamily A member 4): biochemical pActivity 4.95
- CYP1A2 (cytochrome P450 family 1 subfamily A member 2): biochemical pActivity 5.15
- CYP2C9 (cytochrome P450 family 2 subfamily C member 9): biochemical pActivity 5.15
